resistance to chemicals: decreased (caffeine)
Candida albicans SC5314, Candida Genome Database phenotype annotations

Parent terms: is a resistance to chemicals: decreased

Genes whose perturbation gives this phenotype (22):
- HOG1 (mitogen-activated protein kinase): null, homozygous diploid, classical genetics PMID:17804815; null, homozygous diploid, classical genetics PMID:15229284
- SAK1: null, homozygous diploid, classical genetics PMID:28337802
- CRK1 (cyclin-dependent serine/threonine protein kinase): null, homozygous diploid, classical genetics PMID:42622417
- TUP1 (chromatin-silencing transcriptional regulator): null, homozygous diploid, systematic mutation set, severely sensitive PMID:20041210
- STH1: repressible, heterozygous diploid, classical genetics, repressing conditions PMID:35398216
- BCR1 (transcription factor BCR1): null, homozygous diploid, systematic mutation set, strongly sensitive PMID:20041210
- SCH9 (serine/threonine protein kinase): null, homozygous diploid, classical genetics PMID:20345900
- KRE5 (Kre5p): null, homozygous diploid, classical genetics PMID:15590817
- ARG81 (Arg81p): null, homozygous diploid, systematic mutation set, strongly sensitive PMID:20041210
- SWI4 (SBF complex DNA-binding subunit): null, homozygous diploid, systematic mutation set, severely sensitive PMID:20041210
- DOA1 (Doa1p): null, homozygous diploid, classical genetics PMID:17379712
- ZCF21 (Zcf21p): null, homozygous diploid, systematic mutation set, strongly sensitive PMID:20041210
- CCZ1: null, homozygous diploid, classical genetics PMID:26471407
- YPT72 (Rab family GTPase): null, homozygous diploid, classical genetics PMID:19364843
- MKC1 (mitogen-activated serine/threonine-protein kinase): null, homozygous diploid, classical genetics PMID:7891715
- CMP1 (calcineurin catalytic subunit A): null, homozygous diploid, classical genetics PMID:12753189
- ZCF29 (Zcf29p): null, homozygous diploid, systematic mutation set, severely sensitive PMID:20041210
- PPZ1 (salt homeostasis regulator): null, homozygous diploid, classical genetics PMID:22343349
- MIG1 (transcription factor): null, homozygous diploid, systematic mutation set, severely sensitive PMID:20041210
- NDT80 (transcription factor): null, homozygous diploid, systematic mutation set, severely sensitive PMID:20041210
- RCA1 (Rca1p): null, homozygous diploid, classical genetics PMID:22253597
- SSK2 (mitogen-activated protein kinase kinase kinase): null, homozygous diploid, classical genetics PMID:17804815
